# rDNA heterochromatin formation

Organism: Candida albicans SC5314
Source: Gene Ontology annotations
Aspect: biological process
Evidence codes: IBA biological aspect of ancestor; IEA electronic annotation; IMP mutant phenotype

The formation of heterochromatin at ribosomal DNA, characterized by the modified histone H3K9me3.

Genes annotated directly (4):
- CAALFM_C302760CA (uncharacterized protein): acts upstream of or within, IEA | involved in, IBA
- CSM1: acts upstream of or within, IMP PMID:27369382
- HDA1 (histone deacetylase): acts upstream of or within, IEA
- SIR2 (Sir2p): acts upstream of or within, IMP PMID:18691183

Genes annotated directly: involved in, IBA (4):
- CAALFM_C502780WA (uncharacterized protein)
- HST3 (NAD-dependent histone deacetylase)
- RRP8 (25S rRNA (adenine645-N1)-methyltransferase)
- HST2 (histone deacetylase)

Identifier: GO:0000183
Synonyms: rDNA heterochromatin assembly
Parent terms: is a facultative heterochromatin formation; part of nucleolar chromatin organization
